Gene set: BIOCARTA_PLATELETAPP_PATHWAY
Species: Homo sapiens
Database: MSigDB 2026.2.Hs, BioCarta pathways
Description: Platelet Amyloid Precursor Protein Pathway. The amyloid -beta peptide (Ab), a proteolytic fragment of amyloid precursor protein (APP), is the major componenet of senile plaques, the hallmark of alzhemiers disease. Platelets contain both APP and Ab and probably contribute greater than 90% of circulating APP. The soluble APP is the major inhibitor of coagulation factors IXa and XIa, and platelet aggregation. Agonists such as ADP, thrombin, epinephrine and collagen activate the release of APP and plasminogen activator inhibitor I (an important regulator of coagulation) from platelet storage granules. These important molecules released from platelets are key regulators of hemostasis, the physiologic arrest of hemorrhage at site of vascular leakage.

Members (14):
COL4A6, PLAU, F2, COL4A1, COL4A4, F11, PLG, APP, COL4A5, COL4A2, SERPINE1, F9, COL4A3, PLAT
